# Kennedy's disease

Organism: Drosophila melanogaster
Source: Alliance of Genome Resources disease annotations
Evidence codes: IEA electronic annotation

A spinal muscular dystrophy that has material basis in an X-linked recessive expansion of CAG triplet repeats (glutamine) in exon 1 of AR gene encoding the androgen receptor.

Associated genes (2):
- Prosbeta6 (Proteasome beta6 subunit): implicated, CEC (P{UAS-DTS5.S}unspecified|P{UAS-Hsap\AR.Q112}unspecified) PMID:12393801
- Appl (beta amyloid protein precursor-like): implicated via orthology, IEA based on APP (Hsa)

Identifier: DOID:0060161
Synonyms: KD; Kennedy disease; Kennedys disease; Kennedy spinal and bulbar muscular atrophy; Kennedy Syndrome; SBMA
Parent terms: is a X-linked recessive disease; is a spinal muscular atrophy; is a Nervous System Heredodegenerative Disorders
